negative regulation of cell adhesion (GO:0007162)
Mus musculus, miEAA, GO Annotations mature

microRNAs (3):
- mmu-miR-675-5p
- mmu-miR-138-5p
- mmu-miR-9-5p
